Gene set: Osteocyte:Bone
Species: Homo sapiens
Database: Enrichr library CellMarker Augmented 2021
Set type: marker genes of a cell type
Resource: http://biocc.hrbmu.edu.cn/CellMarker/

Genes (11):
PHEX, CD44, BGN, MEPE, DMP1, PDPN, FGF23, SPARC, GJA1, SOST, FN1
